carbohydrate biosynthetic process
Homo sapiens, Harmonizome dataset GO Biological Process Annotations 2023

The chemical reactions and pathways resulting in the formation of carbohydrates, any of a group of organic compounds based of the general formula Cx(H2O)y. (Gene Ontology, GO_0016051)

Link: http://amigo.geneontology.org/amigo/term/GO_0016051
Set type: biological process
Association: gene-biological process associations from curated gene annotations
Measurement: association by literature curation

Genes (26):
B3GALT1 B3GALT2 B3GALT4 B3GALT5 B4GALNT2 B4GALT1 EXT1 EXT2 FUT1 FUT2 FUT3 FUT4 FUT5 FUT6 FUT7 FUT8 FUT9 MPDU1 ST3GAL2 ST3GAL3 ST3GAL4 ST3GAL6 ST6GALNAC1 ST6GALNAC5 ST6GALNAC6
ST8SIA6
